Organism: Homo sapiens
Source: Harmonizome dataset GO Biological Process Annotations 2025
Set type: biological process
Association: gene-biological process associations from curated gene annotations
Measurement: association by literature curation

Genes (36):
AMIGO1, BCL11A, BDNF, CDKL5, CHODL, FYCO1, GOLGA4, ISLR2, L1CAM, LIMK1, MACF1, MAP3K13, MAP6, MAPT, METRN, NRDC, NTN1, NTRK2, PLXNB1, PLXNB2, PLXNB3, PLXNC1, PLXND1, POU4F2, ROBO1,
ROBO2, SEMA4D, SEMA7A, SHTN1, SKIL, SLIT2, SLITRK1, TIAM1, TIAM2, TWF2, ZFYVE27

Gene set: positive regulation of axonogenesis
Any process that activates or increases the frequency, rate or extent of axonogenesis. (Gene Ontology, GO_0050772)
Link: http://amigo.geneontology.org/amigo/term/GO:0050772
